ZBTB48 (zinc finger and BTB domain containing 48)
Homo sapiens, ChEA3, ARCHS4 co-expression library

Content: the 300 genes whose expression follows the factor's most closely across public RNA-seq samples

Co-expressed genes (300):
POMGNT2 GRK2 WAS ARHGAP4 SPI1 FMNL1 CYTH4 ICAM3 SHKBP1 ARHGAP45 ARRB2 GMIP EFHD2 CYBA GPSM3 CSK TCIRG1 NCF4 ARAP1 RPS6KA1 DOK3 ARHGEF1 ARHGAP30 NADK TNFRSF1B
MYO1F ADAM8 ABTB1 TYK2 NFAM1 ABCA7 HLA-E SIPA1 PTPN6 ATG16L2 CORO1A OGFR LIMD2 CFP GRK6 HCK RIN3 LRCH4 VASP LSP1 PARVG NBEAL2 PLCB2 CCDC88B ZDHHC18
LAPTM5 STAT6 FGR SH3BP1 RASGRP2 ZBTB7B ADGRE5 NCF1C ITGB2 CD37 DPEP2 HCLS1 HLA-B SBNO2 FLOT2 LRRC25 SAP25 FGD3 RGS14 LGALS9 LILRB3 SLC12A9 AKNA OSCAR SMAP2
CEACAM3 PPP1R18 MAP3K11 HLA-A ALOX5 UNC13D NCF1 R3HDM4 RAC2 XPO6 CXCR1 WASH2P DBNL FAM78A FRAT1 NCF1B MOB3A SASH3 TNFRSF14 TRABD ANKRD13D TBC1D10C RARA NCF2 HLA-C
TEPSIN FAM157A PARP10 TMEM259 LILRB2 ARHGAP27 PILRA MBOAT7 PSD4 FBRS RASGRP4 RNF166 STXBP2 SECTM1 EHBP1L1 TNFRSF10C GNAI2 MMP25 RHOG CLASRP DNM2 MAN2B1 TMC6 WASH6P SIGLEC5
FPR1 ADGRG3 IMPDH1 MYO9B HDAC10 PLEKHO2 C5AR1 GSDMD S1PR4 CSF3R MED25 ADGRE3 PIK3CD STK10 PYCARD CXCR2 OAS1 RASAL3 YPEL3 ACAP1 MYO1G DEF6 DCAF15 FES TMC8
UNC93B1 TFEB PTAFR SUN2 ZYX DHX34 SAA3P TYROBP DENND1C IL17RA TYMP RGS19 CYTH1 TGFB1 EML3 CSNK1G2 PPP6R1 LILRA6 FRAT2 PRKCD MSRB1 HK3 PPM1F PTK2B CORO7
DPP7 DOCK2 SELL LCP1 ELF4 FAM193B CTDSP1 LENG8 RAB43 RNF220 ZNF18 MAP3K3 ARHGAP25 THEMIS2 AP5B1 ANAPC2 SIRPB2 HCG27 STK40 GLT1D1 FPR2 IL6R EVI2B PKN1 PPP1R9B
IFITM2 ATP2A3 B3GNT8 RCSD1 MNDA GIGYF1 HRH2 KCNAB2 DENND4B LILRA2 TXNIP PPP1R12C LAX1 PHOSPHO1 INPP5D SIRPB1 SIGLEC14 LFNG DENND3 CRTC2 LYN HSH2D JAML ENGASE PSTPIP1
NOP53 SYK KLF2 MICAL1 ZNF467 P2RY13 OXER1 ARHGEF18 GNB2 IL4R ARRDC1 ITGAX ARHGEF2 PBX2 MYO15B FCGR3B ABHD17A GAK FCN1 RASA3 ARAF MARK2 WDTC1 CD53 PRKD2
FFAR2 TNFRSF1A STAT5B ELL LRP10 RXRA PRAM1 CTSS AP5Z1 ARHGDIB WIPF1 VNN2 TLR8 LITAF SH3BP2 TIPE2 FERMT3 PRR14 ADCY7 XAB2 LST1 INO80E ZNF865 NDOR1 RHOT2
NADSYN1 NFE2 PITPNM1 LIMK2 TAP1 SNRNP70 AQP9 ULK3 UBA7 PROK2 PGGHG IRF5 RASSF2 RELT LMF2 CNPY3 SIGLEC9 KMT2B TALDO1 STX10 FAM53B CLCN7 EGLN2 CHST11 WDR81
